# thiamine salvage

Organism: Arabidopsis thaliana
Source: Gene Ontology annotations
Aspect: biological process
Evidence codes: IBA biological aspect of ancestor; IDA direct assay; IEA electronic annotation

A process that generates thiamine (vitamin B1) from derivatives of it without de novo synthesis.

Genes annotated directly (3):
- AT3G24030 (hydroxyethylthiazole kinase family protein): involved in, IDA PMID:23816351; IEA
- TPK1 (thiamine pyrophosphokinase1): involved in, IBA
- TPK2 (thiamine pyrophosphokinase 2): involved in, IBA

Identifier: GO:0036172
Parent terms: is a pyrimidine-containing compound salvage; is a thiamine biosynthetic process
